# PMC6499833-42003 2019 391 MOESM7 ESM.xlsx-NMD Ratio up-ID 1

Organism: Homo sapiens
Source: Enrichr library Rummagene signatures
Set type: gene sets mined from supplementary tables of open-access papers
Resource: https://rummagene.com/

Labelled up (1208):
AARSD1, AASDHPPT, ABCC3, ABCD4, ABHD1, ABHD11, ABRAXAS1, ABTB1, ACADM, ACER3, ACHE, ACOT8, ACP1, ACSBG2, ACSF3, ACTR10, ACTR3, ACY1, ADA, ADAM9, ADAMTS10, ADAMTS6, ADAP2, ADARB1, ADAT1,
ADCK1, ADGRE2, ADGRE5, ADGRF3, ADHFE1, ADPGK, ADPRM, AGAP3, AGBL2, AGK, AGPAT4, AIF1L, AK1, AKAP1, AKAP10, AKR7A2, AKR7A3, AKR7L, ALDH3A2, ALG9, ALKBH1, ALMS1, ALPK1, ALS2CL, ANKDD1A,
ANKRD13A, ANTXR2, AP1S1, AP2A2, AP2B1, AP3S2, AP4M1, APOBEC3B, APOBEC3D, APOBEC3F, APOBEC3G, APOBEC3H, APOO, APPBP2, AQR, ARFRP1, ARHGAP23, ARHGAP27, ARHGEF39, ARL16, ARL6, ARMH1, ARSJ, ARSK, ASB1,
ASB13, ASB16, ASF1B, ASIC3, ASPHD1, ASPSCR1, ASTE1, ATF2, ATF7IP2, ATG10, ATG12, ATG4A, ATG9A, ATOSA, ATP2B4, ATR, ATXN2, ATXN2L, AURKB, B2M, B4GALT4, BAG1, BANP, BBS1, BBS2,
BCKDK, BCL2L11, BCL2L12, BCL7B, BCLAF1, BDH2, BDP1, BICD1, BIRC5, BLOC1S5, BLOC1S6, BMP1, BPNT2, BRCA2, BRD4, BRD9, BRMS1L, BRSK2, BTBD1, BZW2, CAAP1, CABYR, CACNA1A, CACTIN, CALM1,
CAND1, CAPN10, CAPN12, CAPN7, CAPRIN2, CAPS2, CAV1, CBARP, CBLL1, CBLL2, CBR4, CCDC137, CCDC138, CCDC163, CCDC18, CCDC25, CCDC40, CCDC62, CCDC66, CCDC88C, CCL28, CCNB1IP1, CCNDBP1, CCNE2, CCNL2,
CCNO, CCNT2, CCPG1, CCT5, CD200, CD276, CD44, CDADC1, CDAN1, CDC14B, CDC14C, CDC27, CDK10, CDK18, CDK2AP2, CDK7, CENATAC, CENPC, CENPU, CEP162, CEP192, CETN3, CFAP206, CFAP221, CFAP44,
CFAP57, CFAP61, CFAP69, CFL2, CGRRF1, CHIC1, CHN1, CHORDC1, CHTF8, CIBAR1, CINP, CIP2A, CLASRP, CLDN18, CLIP4, CLK1, CLK4, CLNS1A, CLPTM1, CLPX, CMAS, CMTM3, CNEP1R1, COA8, COG7,
COL24A1, COMMD10, COMMD2, COPS7B, COQ2, COQ7, COX11, COX18, CRACR2A, CRAT, CREBZF, CRYZL1, CSNK1E, CSPP1, CSTF3, CTBS, CTC1, CTSA, CUL5, CUTC, CWC25, CYB5R5, CYFIP2, CYP20A1, CYP46A1,
D2HGDH, DBF4, DCBLD1, DCK, DCP2, DCTN4, DDX19A, DDX42, DDX50, DDX52, DDX55, DDX56, DECR1, DEPDC1B, DEPDC5, DERA, DERPC, DFFB, DGCR6, DGCR6L, DHPS, DHX30, DIABLO, DIS3, DMKN,
DMPK, DMTN, DNAAF4, DNAJB14, DNAJC10, DNAJC16, DNAJC18, DNAJC24, DNAJC25, DNAJC25-GNG10, DNAJC27, DNAJC5, DNAJC7, DNHD1, DNPEP, DNTTIP2, DONSON, DPAGT1, DPP7, DPY19L4, DRC4, DSTN, DTD2, DUS3L, DUS4L,
DUSP12, DXO, DYNC2I1, DYNC2LI1, DZIP3, E2F6, EAF2, EAPP, EDEM3, EEF1AKMT2, EEF2KMT, EFCAB5, EFEMP2, EIF3J, EIF4A2, EIF6, EIPR1, ELAPOR1, ELAPOR2, ELMOD3, EMC10, EMD, EME1, EME2, EMP3,
ENO3, ENOPH1, ENTREP3, EPN3, EPS15L1, EPS8, ESCO1, ESRP2, ETFA, ETHE1, EXOSC8, EXOSC9, FAAP24, FAM133A, FAM133B, FAM135A, FAM13C, FAM151B, FAM169A, FAM171A2, FAM180A, FAM185A, FAM193B, FAM204A, FAM219B,
FAM228B, FAM234B, FAM3A, FAM76B, FAM78B, FAM86B1, FAM86B2, FANCA, FANCD2, FASN, FASTKD3, FBF1, FBLN5, FBXO4, FECH, FEZ2, FGD3, FHIP2B, FHOD1, FIBP, FKBP7, FLI1, FLOT2, FNDC3A, FNTA,
FSBP, FTH1, FUNDC2, FURIN, FUT8, FUZ, FYRD1, FYTTD1, FZD6, GABARAPL1, GABARAPL3, GABBR1, GABRG2, GADD45B, GALK2, GALT, GARNL3, GATAD2A, GATC, GBP1, GBP2, GBP3, GCAT, GCDH, GCFC2,
GCOM1, GCSH, GDE1, GEMIN2, GKAP1, GLIPR1, GLIS3, GLMN, GLMP, GLOD4, GLRB, GLS2, GLYR1, GNB5, GNL3, GOLGB1, GOLT1B, GORAB, GORASP1, GPATCH2L, GPATCH8, GPHRA, GPHRB, GPR135, GRAMD1A,
GRIK5, GRK3, GSK3A, GSTT1, GTF2H2, GTF2H2C, GTF2H2C_2, GTF2H3, GTF3A, GTPBP10, GTPBP8, H2AJ, H2AX, HACL1, HAUS2, HAUS8, HDAC10, HDAC3, HDAC8, HEATR6, HELB, HEMK2, HERC1, HEXD, HIF1AN,
HJURP, HMGN1, HMGXB4, HNRNPA1, HNRNPA1L2, HNRNPA1L3, HNRNPA2B1, HNRNPL, HNRNPLL, HPS3, HPS4, HPSE, HRAS, HS3ST3B1, HSCB, HSD11B2, HUS1, HYCC2, IAH1, ICMT, IDH3A, IDS, IFT140, IFT38, IFT57,
IFT81, IL11RA, IL17RC, IL18BP, IL1R1, IL4R, IMPA1, ING3, ING4, INO80B, INO80E, INTS8, IQCB1, IQCH, IQCK, IQUB, IRAK1BP1, IREB2, IRF3, IRF7, ISL2, ISYNA1, ITFG2, ITGA3, ITGB1BP1,
JMJD6, KANSL2, KANSL3, KAT2A, KATNIP, KCNAB3, KCNC4, KCNN4, KCTD13, KCTD2, KDM5C, KDM7A, KHDRBS3, KIAA0753, KIF15, KIF20A, KIF21A, KIF23, KIF7, KLF7, KLHDC2, KLHL42, KMT5B, KMT5C, KRABD5,
KRI1, KTN1, LARP4B, LARP7, LCAT, LEMD2, LETM2, LETMD1, LIG1, LIMK1, LIMS2, LIN54, LIN7B, LMBRD1, LMO2, LONP2, LONRF1, LONRF3, LPCAT4, LRP6, LRP8, LRR1, LRRC23, LRRC28, LRRC45,
LRRC75B, LRRCC1, LRRK1, LRWD1, LSM6, LTO1, LUC7L, MAD2L1, MAGOHB, MAK16, MALL, MAP1S, MAP2K3, MAP3K4, MAPK8IP3, MARF1, MBD2, MBNL2, MCRIP2, MDFIC, MDH1B, MED17, MED28, MESD, METTL17,
METTL22, METTL3, METTL8, MFN1, MFSD1, MFSD2B, MGAT5B, MICAL3, MINDY2, MKS1, MLH1, MLST8, MLXIPL, MMP11, MMP17, MMP19, MMP23B, MMS19, MMS22L, MOB4, MOSMO, MPHOSPH9, MPPED2, MPZL3, MRPL21,
MRPL45, MRPS14, MRPS5, MRRF, MSL3, MSRB2, MT1X, MT2A, MTA1, MTARC1, MTBP, MTCP1, MTERF1, MTERF4, MTFMT, MTFR1, MTHFS, MTMR10, MTMR14, MTO1, MTRR, MTX2, MUC4, MUS81, MYB,
MYO1A, MYO5C, MYOCD, MYZAP, NAA11, NAA25, NABP1, NADK, NAPA, NARS2, NCAPG, NCEH1, NDUFA5, NDUFA7, NDUFAF1, NDUFAF5, NDUFAF6, NDUFAF7, NDUFB8, NDUFS1, NDUFS4, NDUFS7, NEK3, NEMP1, NEMP2,
NEU1, NFKBID, NFS1, NICN1, NIPSNAP3A, NIPSNAP3B, NIT2, NKAPD1, NKIRAS2, NKTR, NLE1, NLK, NMNAT1, NOD1, NOL12, NOL8, NOP58, NOSTRIN, NOX4, NPHP3, NPHP4, NR4A2, NSF, NSUN3, NSUN4,
NT5C, NT5DC1, NT5M, NTAN1, NTMT1, NUBPL, NUDCD1, NUP155, NUP35, NUP42, NUP50, NUP54, NUP62CL, NXF1, OGFOD1, ONECUT1, OSBP, OSBPL1A, OTULIN, OXLD1, OXNAD1, OXSM, PABPC4, PACRGL, PALB2,
PAM16, PANK2, PANK4, PAQR3, PARD3B, PARP12, PARP14, PARP16, PARP6, PARP8, PAXIP1, PBK, PCBD2, PCCB, PCLO, PCNP, PCSK4, PDAP1, PDCD11, PDCD2, PDIA5, PDPK1, PDPK2P, PDZD7, PECR,
PEDS1, PEDS1-UBE2V1, PGP, PGS1, PHF1, PHF11, PHF20L1, PHF21A, PHF3, PIAS1, PIAS2, PIGB, PIGF, PIGH, PIGS, PIGX, PKM, PKNOX1, PKP4, PLEKHM1, PLS3, PMM2, PNISR, PODXL, POGLUT1,
POLA2, POLD4, POLG2, POLI, POLM, POLR1A, POLR2G, POLR2I, POLR2J, POLR2J2, POLR2J3, POLR2M, POLR3E, POLR3H, PON2, POT1, PPAT, PPIA, PPIE, PPIL6, PPIP5K1, PPM1N, PPOX, PPP1R13B, PPP1R2,
PPP1R21, PPP1R2B, PPP1R2P1, PPP2R3C, PPP2R5C, PPP2R5D, PPP4R1, PPP4R3A, PRDM13, PRDM6, PRELID3B, PRICKLE4, PRIMPOL, PRKAB1, PRKAR1A, PRKCSH, PRKRA, PRMT1, PRMT3, PRMT7, PRP4K, PRPF39, PRPSAP2, PRR14L, PSMD9,
PSMG1, PSPC1, PSPH, PTCD2, PTGES3L-AARSD1, PTGR1, PTPRK, PTPRR, PUM2, PUS7, PVR, QDPR, QKI, QPCTL, RAB17, RAB28, RAB5A, RABGEF1, RAD1, RAD23A, RAD51, RAD51D, RAD54B, RAE1, RAET1E,
RAET1G, RAET1L, RAI14, RANBP17, RBCK1, RBM14, RBM14-RBM4, RBM34, RBM38, RBM39, RBM41, RBM4B, RBMX, RCCD1, RCOR3, RDH13, RECQL4, RETREG2, REV1, REV3L, REX1BD, REXO1, RFTN1, RHBDD2, RHBDD3,
RHBG, RHEB, RHEBL1, RHOT1, RIC8B, RIN1, RIN3, RINT1, RMND5B, RNASEH1, RNASEH2C, RNASEK, RNF121, RNF149, RNF170, RNF216, RNF8, RNFT1, RNMT, ROGDI, RPAIN, RPF2, RPL13, RPL22L1, RPL3,
RPLP0, RPLP0P6, RPS19BP1, RPS25, RPS6KA4, RPS6KA5, RRP8, RSL1D1, RSRC2, RSRP1, RTTN, RUFY3, RUVBL2, SACM1L, SANBR, SAP30BP, SARNP, SART3, SCAMP5, SCHIP1, SCO1, SDAD1, SDF2, SDHAF2, SDHC,
SEC11C, SEC22A, SEC24C, SEC31B, SEC63, SEMA3C, SEMA4G, SENP2, SENP6, SEPTIN4, SERF2, SERHL, SERHL2, SERINC4, SESTD1, SETD3, SETD6, SF3B3, SFPQ, SFSWAP, SFXN1, SFXN2, SGCB, SGCE, SH3BP1,
SH3TC1, SHARPIN, SHMT2, SIRT3, SIX4, SKA2, SKA3, SKIC8, SKP1, SLC15A4, SLC25A17, SLC25A25, SLC25A36, SLC25A37, SLC25A4, SLC27A1, SLC29A2, SLC2A14, SLC2A3, SLC2A4, SLC30A6, SLC35B1, SLC35D4, SLC35E1, SLC35F6,
SLC35G1, SLC38A2, SLC38A9, SLC39A9, SLC4A3, SLC4A7, SLC66A1, SLC67A2, SLC6A6, SLC75A1, SLC7A6, SLC7A9, SLC9A9, SLCO3A1, SLF1, SMAD4, SMAD6, SMARCD3, SMARCE1, SMC1A, SMC6, SMIM7, SMN1, SMN2, SMO,
SMURF2, SNCAIP, SNF8, SNRNP27, SNRPA1, SNRPD3, SNX13, SNX27, SOAT2, SP4, SPAG8, SPATA20, SPNS3, SPOPL, SRCAP, SREK1, SRPRB, SRSF2, SRSF3, SRSF6, SRSF7, ST6GALNAC5, ST7, ST7L, STAC2,
STAM, STARD4, STARD5, STAT2, STK11, STK36, STRAP, STX16, STYXL1, SUGCT, SUGP1, SUGP2, SULT1A1, SULT1A2, SULT1A3, SULT1A4, SUMF2, SUPT20H, SUSD1, SV2B, SYP, TADA2A, TAF1C, TAF1D, TAF2,
TAF4B, TAFA2, TALDO1, TANGO2, TARBP2, TARS1, TARS3, TBC1D15, TBC1D17, TBC1D20, TBC1D5, TBCEL, TBL2, TBL3, TCAIM, TCF3, TCIRG1, TEP1, TESC, TEX14, TEX261, TEX29, TF, TFPT, TGFB1I1,
TGFBR1, TGS1, THEM4, THG1L, THUMPD2, TICRR, TIMM10B, TIMM8B, TIMMDC1, TLK1, TLL1, TM2D1, TM9SF1, TMC5, TMEM126A, TMEM126B, TMEM131L, TMEM144, TMEM161B, TMEM18, TMEM208, TMEM214, TMEM219, TMEM222, TMEM245,
TMEM248, TMEM250, TMEM258, TMEM260, TMEM33, TMEM41B, TMEM50B, TMEM67, TMEM70, TMEM87A, TMF1, TNFRSF10A, TNFRSF10B, TNFRSF10C, TNFRSF10D, TNFRSF11B, TNFRSF12A, TOGARAM1, TOP3B, TOR3A, TP53I11, TPD52, TPRA1, TPTEP2-CSNK1E, TRA2A,
TRA2B, TRAPPC1, TRAPPC2L, TRAPPC4, TRAPPC6B, TRIM23, TRIP4, TRIP6, TRMT10B, TRNT1, TRPC4, TRPM4, TRPV3, TSEN15, TSLIG1, TSPAN5, TSR3, TTC12, TTC19, TTC23L, TTC38, TTC7A, TUBE1, TUBGCP4, TULP3,
TUSC2, TXNDC17, TXNDC9, TXNL4A, TYW5, UBA5, UBE2B, UBE2D3, UBE2E2, UBE2F, UBE2J2, UBE2K, UBE2V2, UBE2W, UBL4A, UBXN4, UBXN7, UGT3A1, UGT3A2, UIMC1, UMPS, UNK, UPRT, UQCC1, UQCC6,
USP3, USP30, USP46, USP53, UTS2B, UVSSA, VCPKMT, VDR, VMA12, VMA22, VPS13B, VPS41, VPS53, VPS54, VTI1B, VWDE, VXN, WASHC3, WDPCP, WDR11, WDR20, WDR45B, WDR48, WDR55, WDR62,
WWC2, XPA, XPNPEP3, XPO5, XRN1, XYLT2, YLPM1, YTHDC2, ZBTB35, ZBTB49, ZC3H7A, ZCCHC14, ZCCHC4, ZDHHC11, ZDHHC11B, ZDHHC14, ZDHHC17, ZDHHC23, ZDHHC24, ZDHHC7, ZFAT, ZFC3H1, ZFP90, ZFR, ZGRF1,
ZHX3, ZKSCAN7, ZNF112, ZNF117, ZNF213, ZNF235, ZNF276, ZNF341, ZNF490, ZNF595, ZNF652, ZNF670, ZNF687, ZNF707, ZNF708, ZNF716, ZNF718, ZNF726, ZNF728, ZNF732, ZNF821, ZNF830, ZNF852, ZNF90, ZNG1A,
ZNG1B, ZNG1C, ZNG1E, ZNG1F, ZPR1, ZSCAN25, ZW10, ZWINT

Study: PMC6499833
